PFOCR Pathways 2023
Organism: Homo sapiens
Source: Enrichr
Each entry lists genes read from a pathway figure of a published paper.

## PMC4019040 F1
Genes: LYN, BCR, SYK, ERBB2, FGFR1, BTK, FGF2, EGFR

## PMC7136098 F2
Genes: WNT5A, ROR2, NFATC1, DAAM1, MSC

## PMC4019579 F8
Genes: LIMK1, NAMPT, LIMK2, TLR4, CDC42

## PMC5981260 F2
Genes: MAF, GSK3B, ATM, PTEN, BRCA1, ATR, MDM2

## PMC4020998 F1
Genes: IGF2R, RXRA, IRS1, IGFBP3, SHE

## PMC5530849 F4
Genes: HRK, CAD, FAS, TRADD, ATM, TRAF2, GNE, NGF

## PMC4170615 F6
Genes: MAX, FASLG, JUN, FAS, CRK

## PMC4022041 F3
Genes: SMAD3, SMAD2, SMAD4, THBS1, NODAL

## PMC6212884 F1
Genes: SMAD3, SMAD2, SMAD4, SMAD7, TGFBR1

## PMC4023255 F5
Genes: ACVR1, SMAD5, AMHR2, MMP2, SMAD1, AMH, BMPR1A

## PMC7851083 F3
Genes: MAK, PTEN, RAC1, EGFR, ATF4

## PMC4024059 F1
Genes: SOCS3, EGF, STAT3, OSM, LIFR, EGFR, OSMR

## PMC7700034 F7
Genes: KEAP1, SYP, BAX, HMGCR, GFAP, BACE1

## PMC4024417 F1
Genes: SMAD3, ACE2, TF, SMAD4, TRF, CCN2

## PMC3459659 F1
Genes: MYD88, LBP, TIRAP, CD14, TLR4

## PMC6589846 F1
Genes: IL6, STAT3, STAT4, IL12RB2, TYK2, IL12RB1, JAK2

## PMC4026364 F1
Genes: TIGAR, SCO2, TFAM, HK2, MDM2

## PMC4026543 F2
Genes: CDH1, RAC1, EPHA2, ELK1, EPHB3, EPHB2, EPHB4

## PMC4026741 F1
Genes: SRC, JUN, IFNA1, TRAF6, IRF3, FOS, TYK2, TLR3

## PMC2719424 F8
Genes: DUOX1, CXCL8, SRC, ADAM17, TGFA, EGFR

## PMC4026919 F1
Genes: RYK, GSK3B, FGF9, APC, MITF, ROR1

## PMC4027041 F1
Genes: AHCY, CBS, BHMT, MTHFR, GNMT

## PMC4027966 F3
Genes: GNG2, UTP18, ATP6AP2, TPMT, KCNMA1, ITPA, FRMD4B, NME1

## PMC4029488 F1
Genes: CRP, POLE, HP, HPR, PTS

## PMC4029488 F2
Genes: POLE, HPR, PGP, GIP, PTS

## PMC2903433 F4
Genes: WNK1, CHM, WNK3, WNK4, OSR1, VAMP3

## PMC7022772 F6
Genes: ARC, RP2, POMP, IFNG, RPA3, RPA1

## PMC4031100 F3
Genes: OMP, MAL, SLC6A12, SLC25A13, TYR

## PMC4031321 F1
Genes: BRD4, CDK9, TF, BRD2, E2F1

## PMC7411855 F3
Genes: TLR1, MYD88, TBK1, IRAK1, IRAK4, IRF7, TLR6, TLR4

## PMC4032983 F8
Genes: LATS2, LATS1, TAFAZZIN, CDH1, MST1, NF2

## PMC4033628 F2
Genes: GALT, FUT9, POMT1, POMT2, B3GAT1, POMGNT2, POMGNT1

## PMC4033628 F3
Genes: B3GALNT2, POMT1, POMT2, POMK, LARGE2, POMGNT2

## PMC4034063 F1
Genes: POMC, ARC, NPY, MC4R, AGRP

## PMC4036091 F2
Genes: IRS1, PTEN, TSC2, TSC1, MTOR, IGF1R

## PMC4036353 F8
Genes: SMAD3, SMAD2, SMAD4, NEGR1, TAFAZZIN

## PMC4036354 F1
Genes: SMAD3, SMAD2, SMAD4, NEGR1, TAFAZZIN

## PMC4036579 F7
Genes: FH, ME2, MCAT, PDC, FLNB, GCK

## PMC4038461 F6
Genes: SRC, EPAS1, NOS3, HIF1A, MTOR

## PMC5199628 F1
Genes: RET, KIT, MTOR, EGFR, ALK

